microRNA set: PLA2G4F
Species: Homo sapiens
Database: miEAA, NPInter mature

microRNAs (6):
- hsa-miR-10b-3p
- hsa-miR-125a-3p
- hsa-miR-125b-5p
- hsa-miR-2116-3p
- hsa-miR-326
- hsa-miR-331-3p
